Organism: Caenorhabditis elegans
Source: WormEnrichr library GO Biological Process GeneRIF
Set type: genes linked to the term through PubMed papers that mention both

Genes (19):
cam-1, casy-1, cla-1, clr-1, dpff-1, endu-2, jnk-1, lin-14, lin-17, mapk-15, max-1, mig-15, nid-1, nrx-1, rict-1, rpm-1, ubr-1, unc-52, vang-1

Set: nervous system development (GO:0007399)
